L-alanine catabolic process
Gallus gallus, Gene Ontology annotations

The chemical reactions and pathways resulting in the breakdown of L-alanine.

Identifier: GO:0042853
Synonyms: L-alanine breakdown; L-alanine catabolism; L-alanine degradation
Parent terms: is a amino acid catabolic process; is a proteinogenic amino acid catabolic process
Aspect: biological process
Evidence codes: IBA biological aspect of ancestor; IEA electronic annotation

Genes annotated directly (3):
- AGXT (alanine-glyoxylate aminotransferase): involved in, IEA
- AGXT2 (alanine--glyoxylate aminotransferase 2): involved in, IBA; IEA
- GPT2 (glutamic--pyruvic transaminase 2): involved in, IEA
